Organism: Rattus norvegicus
Source: Gene Ontology annotations
Aspect: biological process
Evidence codes: IMP mutant phenotype; ISS sequence or structural similarity

Genes annotated directly (3):
- Cga (glycoprotein hormones, alpha polypeptide): involved in, ISS
- Ppp2ca (protein phosphatase 2 catalytic subunit alpha): acts upstream of or within, IMP PMID:19029245
- Ppp2r5b (protein phosphatase 2, regulatory subunit B', beta): acts upstream of or within, IMP PMID:19029245

Further genes annotated to more specific terms (35):
- Errfi1
- Psmc5 (proteasome 26S subunit, ATPase 5)
- Psmc3 (proteasome 26S subunit, ATPase 3)
- Cacng8 (calcium voltage-gated channel auxiliary subunit gamma 8)
- Arc (activity-regulated cytoskeleton-associated protein)
- Cacng5 (calcium voltage-gated channel auxiliary subunit gamma 5)
- Mink1 (misshapen-like kinase 1)
- Psmc6 (proteasome 26S subunit, ATPase 6)
- Psmd11 (proteasome 26S subunit, non-ATPase 11)
- Psmd13 (proteasome 26S subunit, non-ATPase 13)
- Zgpat (zinc finger CCCH-type and G-patch domain containing)
- Cacng4 (calcium voltage-gated channel auxiliary subunit gamma 4)
- Gsg1l (GSG1-like)
- Crh (corticotropin releasing hormone)
- Crhbp (corticotropin releasing hormone binding protein)
- Oprm1
- Psmd7 (proteasome 26S subunit, non-ATPase 7)
- Psmc2 (proteasome 26S subunit, ATPase 2)
- Psmd1 (proteasome 26S subunit, non-ATPase 1)
- Dlg4 (discs large MAGUK scaffold protein 4)
- Cacng7 (calcium voltage-gated channel auxiliary subunit gamma 7)
- Psmc4 (proteasome 26S subunit, ATPase 4)
- Grin2a
- Cnih2
- Psmd14 (proteasome 26S subunit, non-ATPase 14)
- Cacng2 (calcium voltage-gated channel auxiliary subunit gamma 2)
- Prrt1 (proline-rich transmembrane protein 1)
- Rph3a (rabphilin 3A)
- Adrm1
- Cnih3
- Psmc1 (proteasome 26S subunit, ATPase 1)
- Psmd2
- Nlgn1 (neuroligin 1)
- Cacng3 (calcium voltage-gated channel auxiliary subunit gamma 3)
- Psmd8 (proteasome 26S subunit, non-ATPase 8)

GO term: regulation of signaling receptor activity
Any process that modulates the frequency, rate or extent of a signaling receptor activity. Receptor activity is when a molecule combines with an extracellular or intracellular messenger to initiate a change in cell activity.
Identifier: GO:0010469
Synonyms: regulation of signalling receptor activity
Parent terms: is a regulation of signal transduction; is a regulation of molecular function
Child terms with annotated genes: regulation of neurotransmitter receptor activity (33); negative regulation of signaling receptor activity (2)
